Organism: Homo sapiens
Source: GenCC gene-disease validity submissions

Genes (1):
- KCNQ1 (potassium voltage-gated channel subfamily Q member 1): strong (autosomal dominant, Labcorp Genetics (formerly Invitae)) PMID:9323054 PMID:19862833; definitive (autosomal dominant, G2P) PMID:9020846 PMID:11226272; definitive (autosomal recessive, G2P) PMID:9020846 PMID:11226272; supportive (autosomal dominant, Orphanet) PMID:20301308 PMID:24093767

Disease: long QT syndrome 1
Identifier: MONDO:0100316
